Organism: Homo sapiens
Source: KEA3, ARCHS4.coexp library
Content: genes co-expressed with the kinase across public RNA-seq samples

Co-expressed genes (300):
ARHGAP19, GLO1, CCDC18, RUMY2, ECT2, MMS22L, NEIL3, CEP70, CIT, SPAG5, CKAP2, CKAP2L, CCT4, SACK1D, HNRNPA2B1, CDK1, MND1, TFAM, CSE1L, NUP155, RAD54B, CKAP5, ANLN, TRIP13, TARS1,
SPC25, NCAPD2, CCNB1, ATAD5, PSRC1, HSPD1, RAD54L, SKP2, CENPL, NCAPH, SNRPD1, CDC20, PRC1, XPO1, HMGN2, DBF4, BRCA1, TUBG1, DNA2, SMC2, FANCD2, CHEK2, LSM5, CCNB2, G2E3,
ARL6IP1, ATAD2, GAS2L3, DDIAS, BUB1, SUV39H2, NPM1, HMGB2, BRIX1, NUP35, CDC45, PLK1, MPHOSPH9, ESCO2, TRAIP, UBE2S, SMC4, PBK, BUB3, CSTF1, NCAPG, DHFR, RHNO1, MIS18A, RAD21,
TUBA1B, HELLS, KMT5A, MCM8, TROAP, ZWILCH, IGF2BP3, SSB, ERCC6L, GGH, POLQ, NUP37, ILF2, RFC3, TTK, TRIM59, DLGAP5, CKS1B, CCNF, CDKN3, CENPF, PCLAF, KIF4A, KNSTRN, SKA2,
POC1A, DEK, SKA1, BRD8, EIF4E, BUB1B, RNF26, MGME1, NSD2, HNRNPA1, KIF20A, CHEK1, AURKB, ANP32E, ARHGAP11B, AURKA, RAD51, PIMREG, CENPO, CDCA5, STIL, MIS18BP1, PAICS, FANCI, CENPK,
HJURP, CCT6A, RUMY3, SAE1, DEPDC1B, NUF2, FANCB, ARHGAP11A, MASTL, TIMELESS, LDHB, ZWINT, RDM1, TICRR, LRR1, KIF18B, SKA3, PSMA4, DTYMK, TPX2, RRM1, H2AZ1, TTF2, BIRC5, KPNA2,
PA2G4, ESPL1, ARHGAP19-SLIT1, PRPF40A, HMGB3, RNASEH2A, ACTL6A, TYMS, CEP55, MAD2L1, KIF11, STX8P1, RRM2, CACYBP, ORC1, TK1, UBE2T, WDHD1, SHCBP1, NEK2P4, TBC1D31, LIN9, INCENP, GTSE1, SNRPC,
MYBL2, KIF23, PRR11, H2AX, CENPE, PLK4, OIP5, TCP1, AUNIP, GPSM2, CENPW, CENPH, RAN, NEMP1, KIF2C, MCM10, KIF20B, KNL1, CDCA8, PTGES3, GMNN, DEPDC1, CDCA3, DIAPH3, PSMD14,
EIF2S3, GINS4, NCAPG2, SGO1, XRCC5, CDCA2, NCAPD3, SMC3, SUMO2, HSP90AA1, NUDCD2, IQGAP3, CCNA2, PIF1, GMPS, CCT5, RFC5, RACGAP1, SPDL1, CEP152, TOP2A, DNAJC9, HYLS1, LBR, KIF18A,
WEE1, RFC4, FBXO5, TUBB4B, BLM, HMGB1, FEN1, WDR76, GINS2, UBE2C, ORC6, HMMR, CDC6, NUP107, TUBB, RBBP7, CDC25A, RUVBL1, MZT1, CCDC150, BORA, KIFC1, E2F7, CCDC77, CENPA,
NDC80, SGO2, VRK1, CCT8, RUMY1, PTTG1, EXO1, CMC2, NUSAP1, CDC25C, SAPCD2, BARD1, NME1, CDC7, FOXM1, PARPBP, CKS2, CLSPN, TMPO, BRCA2, ASPM, CBX3, KIF22, RAD51AP1, MKI67,
DARS2, NDC1, HASPIN, CENPU, SASS6, KIF24, RUMY4, CCT3, E2F8, MELK, HLTF, GINS1, DSCC1, SPC24, ARHGEF39, CENPN, CENPI, KIF14, DTL, TACC3, USP1, PCNA, WDR62, CIP2A, MTFR2

Kinase: NEK2 (NIMA related kinase 2)
